# tRNA methyltransferase complex

Organism: Candida albicans SC5314
Source: Gene Ontology annotations
Aspect: cellular component
Evidence codes: IBA biological aspect of ancestor

A multimeric protein complex involved in the methylation of specific nucleotides in tRNA.

Genes annotated directly (2):
- CAALFM_C702340CA (uncharacterized protein): part of, IBA
- CAALFM_C404810CA (tRNA (guanine46-N7)-methyltransferase): part of, IBA

Further genes annotated to more specific terms (3):
- CAALFM_C208840WA (RNA methylation protein)
- CAALFM_CR04160CA (tRNA 1-methyladenosine methyltransferase subunit)
- CAALFM_CR08940WA (tRNA 1-methyladenosine methyltransferase subunit)

Identifier: GO:0043527
Parent terms: is a methyltransferase complex
Child terms with annotated genes: tRNA (m1A) methyltransferase complex (2); tRNA (m2G10) methyltransferase complex (1)
